# speech disorder

Organism: Drosophila melanogaster
Source: Alliance of Genome Resources disease annotations
Evidence codes: IEA electronic annotation

A communication disorder that involves difficulty with the act of speech production.

Associated genes (5):
- CG15014 (uncharacterized protein): implicated via orthology, IEA based on THUMPD1 (Hsa)
- dati (datilografo): implicated via orthology, IEA based on ZNF142 (Hsa)
- Galphai (G protein alpha subunit i): implicated via orthology, IEA based on GNAI1 (Hsa)
- gw (gawky): implicated via orthology, IEA based on TNRC6B (Hsa)
- Rab3-GEF (Rab3 GDP-GTP exchange factor): implicated via orthology, IEA based on MADD (Hsa)

Further genes annotated to more specific terms (10):
- CG42271 (uncharacterized protein)
- Not1 (Not1)
- Hrd3 (HMG-coA reductase degradation 3)
- PolG1 (DNA polymerase gamma subunit 1)
- 14-3-3zeta (14-3-3zeta)
- Set1 (SET domain containing 1)
- FoxP (Forkhead box P)
- HisT (Histamine transporter)
- Nrx-IV (Neurexin IV)
- Mef2 (Myocyte enhancer factor 2)

Identifier: DOID:92
Synonyms: aprosodia; Aprosodic Speech; cluttering; dysglossia; dyslalia; rhinolalia
Parent terms: is a communication disorder
Child terms with annotated genes: neurodevelopmental disorder with microcephaly, absent speech, and hypotonia (1); neurodevelopmental disorder with hypotonia, stereotypic hand movements, and impaired language (1); neurodevelopmental disorder with speech impairment and dysmorphic facies (1); Popov-Chang syndrome (1); neurodevelopmental disorder with growth impairment, quadriparesis, and poor or absent speech (1); progressive ataxia absent speech neurodevelopmental disorder with poor growth and dysmorphic facies (1); Vissers-Bodmer syndrome (1); speech-language disorder-1 (1); articulation disorder (3); mutism (1)
